histone methyltransferase activity (H3-K4 specific)
Homo sapiens, miEAA, miRPathDB GO Molecular function mature

microRNAs (14):
hsa-miR-6813-5p, hsa-miR-361-5p, hsa-miR-5047, hsa-miR-92a-2-5p, hsa-miR-302a-5p, hsa-miR-15b-5p, hsa-miR-1301-3p, hsa-miR-27a-3p, hsa-miR-3189-5p, hsa-miR-214-3p, hsa-miR-5699-5p, hsa-miR-4758-3p, hsa-miR-6085, hsa-miR-3184-5p
